Organism: Saccharomyces cerevisiae S288C
Source: Alliance of Genome Resources disease annotations
Evidence codes: IEA electronic annotation

Associated genes (1):
- PUF3 (mRNA-binding protein PUF3): implicated via orthology, IEA based on PUM1 (Hsa)

Disease: cerebellar ataxia type 47
An autosomal dominant cerebellar ataxia characterized by adult onset of slowly progressive cerebellar ataxia or in some cases earlier onset of ataxia accompanied by delayed motor development and short stature that has material basis in heterozygous mutation in the PUM1 gene on chromosome 1p35.2.
Identifier: DOID:0111743
Synonyms: PUM1-associated developmental disability-ataxia-seizure syndrome; SCA47; spinocerebellar ataxia 47; spinocerebellar ataxia type 47
Parent terms: is a autosomal dominant intellectual developmental disorder; is a autosomal dominant cerebellar ataxia
